Organism: Danio rerio
Source: Alliance of Genome Resources disease annotations
Evidence codes: IEA electronic annotation

Associated genes (1):
- chek2 (checkpoint kinase 2): implicated via orthology, IEA based on CHEK2 (Hsa)

Disease: Li-Fraumeni syndrome 2
A Li-Fraumeni syndrome that has material basis in heterozygous mutation in the CHEK2 gene on chromosome 22q12.1.
Identifier: DOID:0111504
Synonyms: cancer predisposition syndrome, CHEK2-related; LFS2; TPDS4; tumor predisposition syndrome 4; tumor predisposition syndrome 4, breast/prostate/colorectal
Parent terms: is a Li-Fraumeni syndrome; is a Tumor Predisposition Syndrome
